Organism: Bos taurus
Source: Gene Ontology annotations
Aspect: biological process
Evidence codes: IBA biological aspect of ancestor; IEA electronic annotation

Genes annotated directly (1):
- CCNT1 (cyclin T1): involved in, IBA

Genes annotated directly: involved in, IEA (5):
- AFF1
- ERCC6 (ERCC excision repair 6, chromatin remodeling factor)
- SCAF8 (SR-related CTD associated factor 8)
- SUPT16H (SPT16 homolog, facilitates chromatin remodeling subunit)
- SUPT4H1 (SPT4 homolog, DSIF elongation factor subunit)

Further genes annotated to more specific terms (15):
TOX4, BTBD18, ELL3, ZMYND8, CDK9, PPP1CA, CDK12, LDB1, ELL, CDK13, PWWP2A, CDC73, SUPT5H, G3X796, GTF2F1

GO term: positive regulation of DNA-templated transcription, elongation
Any process that activates or increases the frequency, rate or extent of transcription elongation, the extension of an RNA molecule after transcription initiation and promoter clearance by the addition of ribonucleotides catalyzed by a DNA-dependent RNA polymerase.
Identifier: GO:0032786
Synonyms: positive regulation of DNA-dependent transcription, elongation; positive regulation of transcription elongation, DNA-dependent
Parent terms: is a regulation of DNA-templated transcription elongation; is a positive regulation of DNA-templated transcription
Regulates: positively regulates DNA-templated transcription elongation
Child terms with annotated genes: positive regulation of transcription elongation by RNA polymerase II (17)
